Organism: Homo sapiens
Source: Enrichr library DepMap CRISPR GeneDependency CellLines 2023
Set type: genes whose CRISPR knockout reduces the fitness of a cancer cell line
Resource: https://depmap.org/

Genes (401):
ABHD17A, ADRM1, ADSS2, AGAP9, AJM1, AK2, ALAS1, ALG10B, ALG12, ALG3, ALG5, ALG6, ALG8, ALG9, ANKRD65, API5, ARHGAP45, ARID2, ASH2L, ATAD5, ATIC, ATP13A1, ATP2C1, ATP5ME, ATP5MG,
ATP5PF, ATP5PO, ATXN10, AUP1, AURKAIP1, AZIN1, BARD1, BCL2, BCS1L, BET1, BRAP, BRD7, BRD9, BTAF1, C18ORF21, C19orf25, C1orf122, C9orf78, CA5A, CAB39, CACNB3, CAD, CARM1, CASC3, CCDC6,
CD276, CDIN1, CEP131, CEP350, CEP43, CEP55, CEP85, CFDP1, CHCHD3, CHTOP, CIT, CLCC1, CNOT9, COA3, COA5, COG4, COG7, COQ2, COX10, COX4I1, COX5B, COX6B1, COX6C, COXFA4, CPAP,
CPD, CRAMP1, CSDE1, CTC1, CUL2, CWC25, DDIT3, DDRGK1, DDX1, DEFB129, DHODH, DHX29, DHX30, DICER1, DIDO1, DLD, DLST, DMAC1, DMXL1, DNAJA1, DNAJB11, DNAJB12, DOT1L, DPM1, DPM2,
DPM3, DPY30, DROSHA, DUXA, DYRK1A, E2F1, EED, EEFSEC, EFR3A, EIF2AK3, EIF5AL1, EIF5B, ELOA, ELOF1, EP300, ERLEC1, ERN1, EZH2, FAF2, FAM204A, FBLIM1, FGFBP3, FPGS, FRG2C, FURIN,
G6PD, GART, GCSH, GJA3, GOLGA6L6, GOLGA8R, GON4L, GPATCH1, H2BC3, H3-3B, H3-4, HAPSTR1, HCCS, HDAC1, HDGFL2, HERPUD1, IER3IP1, IFITM2, IGF1R, IKZF1, IKZF3, IMMT, INS, INTS10, INTS14,
INTS15, IPPK, IRF4, IRS2, ISCA1, IST1, ITPK1, JMJD6, KDM5C, KGD4, KMT2A, KPNA2, KPNA6, KRABD5, KRTAP10-9, KRTAP5-1, KRTAP5-3, LAGE3, LCE1B, LGALS9B, LIAS, LIPT1, LRRC37B, LSM12, LST1,
MAEA, MAF1, MANF, MAPK14, MAPKAP1, MBD2, MBNL1, MCRIP2, MEAF6, MED10, MED15, MED16, MED19, MED23, MED24, MED7, MEN1, METTL5, MICOS10, MIOS, MIX23, MPDU1, MPP2, MRPL11, MRPL19,
MRPL50, MRPL51, MRPL52, MRPL58, MRPS17, MRPS25, MRPS26, MRPS27, MRPS35, MRPS7, MT1HL1, MT2A, MTA2, MTHFD1, NAMPT, NDUFA1, NDUFA13, NDUFA2, NDUFA6, NDUFA8, NDUFAF4, NDUFAF7, NDUFB2, NDUFB6, NDUFB8,
NDUFC1, NDUFS1, NDUFS2, NDUFV1, NDUFV2, NFE2L3, NFRKB, NFU1, NFYA, NIPBL, NMNAT1, NRBF2, NSRP1, NUP37, NUP58, OAZ1, ODF1, ODR4, OR10A4, OR7G2, OR7G3, OR8A1, OST4, PAPOLA, PDCD10,
PFAS, PI4KB, PIK3CA, PIM2, PLIN4, PMM2, PNISR, POM121, POTEF, POU2AF1, POU2F1, PPCS, PRAMEF20, PRDM1, PRKAR1A, PRPF39, PRRC2A, PSTK, PTBP1, PTMS, PTP4A1, PTP4A2, PTTG1, RAB6A, RAD51B,
RANBP1, RARS2, RBM12, RBM15, RBM33, REV3L, RFK, RHBDF1, RICTOR, RING1, RNF19A, RNF40, RPL41, SAMD4B, SAP130, SCAF1, SCRT1, SCYL1, SDHB, SEC62, SEL1L, SEPHS2, SETDB1, SFTA2, SLC20A1,
SLC25A38, SLC25A5, SLC2A1, SLC33A1, SLC35G3, SLC38A2, SLC3A2, SLC7A5, SLMAP, SLX9, SMAD7, SMARCA4, SMARCD1, SMCHD1, SMIM3, SNRNP48, SNRPA, SPATA31A7, SRM, SSX5, ST3GAL1, STX4, STXBP3, SUPT20H, SUPT7L,
SUZ12, SYNCRIP, TADA1, TADA2B, TADA3, TAF11, TAF13, TAF1D, TAF5L, TAF6L, TCF3, TCF7, TFAP4, THAP3, THAP5, TMEM11, TMEM167A, TMEM242, TMEM41B, TPRKB, TRAPPC13, TRAPPC2L, TRIM33, TRMT10C, TRNAU1AP,
TSC2, TSEN34, TUFM, TWF1, UBA5, UBAP2L, UBB, UBE2G2, UBE2J1, UBE2V1, UFC1, UFL1, UFM1, UGP2, UGT2B11, UMPS, UQCR10, UQCR11, UQCRQ, USE1, UTP14A, UXS1, VCF2, VPS16, VPS36,
VPS39, VPS52, VPS53, VPS54, VPS8, VTI1B, WAC, WAPL, WARS2, WDR26, WDR59, XAGE3, XBP1, XRCC2, YBX3, YIPF5, YWHAG, ZC3H13, ZFC3H1, ZMYND8, ZNF143, ZNF468, ZNF559, ZNF706, ZNF91,
ZW10

Gene list: SK-MM-2
